Organism: Homo sapiens
Source: GenCC gene-disease validity submissions

Genes (1):
- CARD14 (caspase recruitment domain family member 14): strong (autosomal dominant, Genomics England PanelApp); strong (autosomal dominant, Labcorp Genetics (formerly Invitae)) PMID:30386326; supportive (autosomal dominant, Orphanet) PMID:22703878; definitive (autosomal dominant, G2P) PMID:22703878 PMID:27760266

Disease: familial pityriasis rubra pilaris
Identifier: MONDO:0008251
